Epithelial cell, Undefined, Pancreatic Cancer
Mus musculus, CellMarker 2.0

Cell Ontology: CL:0000066
Papers: The previously uncharacterized lncRNA APP promotes prostate cancer progression by acting as a competing endogenous RNA. International journal of cancer 2019 (PMID 31107971)
Tissue: Undefined
Condition: Pancreatic Cancer

Marker genes (2):
- ZO-1: experiment (PMID 31107971)
- Cdh1 (cadherin 1): experiment (PMID 31107971)
